GO term: positive regulation of bone resorption
Species: Macaca mulatta
Database: Gene Ontology annotations
Description: Any process that activates or increases the frequency, rate or extent of bone resorption.
Identifier: GO:0045780
Synonyms: up regulation of bone resorption; up-regulation of bone resorption; upregulation of bone resorption
Parent terms: is a regulation of bone resorption; is a positive regulation of multicellular organismal process
Regulates: positively regulates bone resorption
Aspect: biological process
Evidence codes: IBA biological aspect of ancestor; IEA electronic annotation

Genes annotated directly (2):
- TMEM64 (transmembrane protein 64): involved in, IBA
- TNFRSF11A (TNF receptor superfamily member 11a): involved in, IBA

Genes annotated directly: involved in, IEA (9):
DCSTAMP, DEF8, DLK1, FCGR3, MC4R, PLEKHM1, RUFY4, SYK, TNFSF11
